urate catabolic process
Xenopus tropicalis, Gene Ontology annotations

The chemical reactions and pathways resulting in the breakdown of urate, the anion of uric acid, 2,6,8-trioxypurine.

Identifier: GO:0019628
Synonyms: urate breakdown; urate catabolism; urate degradation; uric acid catabolic process
Parent terms: is a small molecule catabolic process; is a urate metabolic process; is a purine-containing compound catabolic process
Aspect: biological process
Evidence codes: IBA biological aspect of ancestor; IEA electronic annotation

Genes annotated directly (2):
- urad (ureidoimidazoline (2-oxo-4-hydroxy-4-carboxy-5-) decarboxylase): acts upstream of or within, IEA
- uox (urate oxidase): acts upstream of or within, IEA | involved in, IBA
